tubulin-dependent ATPase activity
Macaca mulatta, Gene Ontology annotations

Catalysis of the reaction: ATP + H2O = ADP + phosphate. This reaction requires the presence of a tubulin dimer to accelerate release of ADP and phosphate.

Identifier: GO:0070463
Synonyms: tubulin-activated ATPase activity
Parent terms: is a ATP-dependent activity
Aspect: molecular function
Evidence codes: IEA electronic annotation

Genes annotated directly (1):
- KIF18A (kinesin family member 18A): enables, IEA
